Gene set: Benign neoplasm of respiratory and intrathoracic organs
Species: Homo sapiens
Database: Enrichr library PheWeb 2019
Set type: genes mapped to variants associated with a trait
Resource: http://pheweb.sph.umich.edu/

Genes (26):
ZNF75D DCAF8L2 MYO3B PRMT6 ZNF385D LRRC20 LRIG1 GRK5 FTO TMEM182 KCNIP4 ATL2 TAFA5 TRPC7 ZNF449 PTPRE MTRNR2L11 CASK BMP4 PITRM1 BLM RBFOX3 DAOA BBS9 PPP4R4
HS1BP3
